# RPS6KB2 (ribosomal protein S6 kinase B2)

Organism: Homo sapiens
Source: KEA3, PhosphoNetworks.rawKSI library
Content: substrates found on protein microarrays (PhosphoNetworks)

Substrates (27):
ANKHD1 CDH6 CKMT1B EIF4A2 ETS1 FAM110D FASTKD2 GNA12 LARP4 MTA1 NANOS1 NAP1L2 NR2C1 OTUD7B PDS5A PHF10 PIM2 PINX1 PRKACA SNRPC TLR5 UBE2K UBE2L3 UHMK1 ZHX1
ZKSCAN5 ZNF503
